# TRAPPIII protein complex

Organism: Macaca mulatta
Source: Gene Ontology annotations
Aspect: cellular component
Evidence codes: IBA biological aspect of ancestor

A complex that functions in anterograde transport at the Golgi and also regulates autophagy. In yeast it includes at least the following subunits: Bet3 (as homodimer), Bet5, Trs20, Trs23, Trs31, Trs33, Trs85. TRAPPIII may include further, as yet undescribed, proteins.

Genes annotated directly: part of, IBA (4):
- TRAPPC1 (trafficking protein particle complex subunit 1)
- TRAPPC13 (trafficking protein particle complex subunit 13)
- TRAPPC5 (trafficking protein particle complex subunit 5)
- TRAPPC8 (trafficking protein particle complex subunit 8)

Identifier: GO:1990072
Parent terms: is a TRAPP complex; part of Golgi apparatus
